ARNT (aryl hydrocarbon receptor nuclear translocator) (part 2 of 5)
Homo sapiens, TFLink, small- and large-scale evidence

Targets, continued:
CUL4A, CUL5, CUL7, CUL9, CUTA, CUTC, CUX1, CWC15, CWC22, CWC25, CWC27, CWF19L1, CWF19L2, CWH43, CX3CR1, CXADR, CXCL1, CXCL12, CXCL14, CXCL16, CXCL17, CXCL2, CXCL3, CXCL8, CXCR3,
CXCR4, CXCR6, CXorf38, CXorf58, CXorf65, CXXC1, CXXC4, CXXC5, CYB561, CYB561A3, CYB561D1, CYB561D2, CYB5A, CYB5B, CYB5D1, CYB5D2, CYB5R1, CYB5R3, CYB5R4, CYB5R5, CYBA, CYBC1, CYBRD1, CYC1, CYCS,
CYFIP2, CYGB, CYLD, CYP11A1, CYP11B2, CYP17A1, CYP19A1, CYP1A1, CYP1B1, CYP20A1, CYP24A1, CYP26A1, CYP26B1, CYP26C1, CYP27A1, CYP27C1, CYP2A6, CYP2C19, CYP2C9, CYP2D7, CYP2E1, CYP2F1, CYP2J2, CYP2R1, CYP2S1,
CYP2U1, CYP2W1, CYP39A1, CYP3A43, CYP3A5, CYP46A1, CYP4B1, CYP4F22, CYP4V2, CYP4X1, CYP7A1, CYREN, CYRIB, CYSLTR2, CYSRT1, CYTH1, CYTH2, CYTH3, CYTIP, CZIB, D2HGDH, DAAM1, DAAM2, DAB1, DAB2,
DACH1, DACH2, DACT1, DACT3, DAD1, DAG1, DAGLA, DAGLB, DALRD3, DAND5, DAO, DAOA, DAP, DAP3, DAPK1, DAPK3, DAPL1, DAPP1, DARS1, DARS2, DAZAP1, DAZAP2, DAZL, DBF4, DBF4B,
DBI, DBN1, DBNDD2, DBNL, DBP, DBR1, DBT, DBX1, DBX2, DCAF1, DCAF10, DCAF11, DCAF12, DCAF12L2, DCAF13, DCAF15, DCAF16, DCAF17, DCAF4, DCAF5, DCAF6, DCAF7, DCAF8, DCAKD, DCANP1,
DCBLD1, DCBLD2, DCC, DCDC2, DCHS1, DCK, DCLK1, DCLK2, DCLK3, DCLRE1A, DCLRE1B, DCLRE1C, DCN, DCP1A, DCP1B, DCP2, DCPH1, DCPS, DCT, DCTD, DCTN1, DCTN2, DCTN3, DCTN4, DCTN5,
DCTN6, DCTPP1, DCUN1D1, DCUN1D2, DCUN1D3, DCUN1D4, DCUN1D5, DCXR, DDA1, DDAH1, DDAH2, DDB1, DDB2, DDC, DDHD1, DDHD2, DDI1, DDI2, DDIAS, DDIT3, DDIT4, DDN, DDO, DDOST, DDR1,
DDR2, DDRGK1, DDX1, DDX10, DDX11, DDX17, DDX18, DDX19A, DDX19B, DDX20, DDX21, DDX23, DDX24, DDX25, DDX27, DDX28, DDX31, DDX39A, DDX39B, DDX3X, DDX3Y, DDX4, DDX41, DDX42, DDX43,
DDX46, DDX47, DDX49, DDX5, DDX50, DDX51, DDX52, DDX53, DDX54, DDX55, DDX59, DDX6, DDX60, DDX60L, DEAF1, DECR1, DECR2, DEDD, DEDD2, DEF6, DEF8, DEFA6, DEFB1, DEFB104A, DEFB112,
DEFB114, DEFB115, DEFB116, DEFB118, DEFB119, DEFB121, DEFB123, DEFB124, DEFB125, DEFB126, DEFB127, DEFB129, DEFB132, DEFB135, DEGS1, DEGS2, DEK, DELE1, DEMA1, DENND10, DENND1A, DENND1B, DENND2A, DENND2B, DENND2C,
DENND2D, DENND3, DENND4A, DENND4B, DENND4C, DENND5A, DENND5B, DENND6A, DENND6B, DENR, DEPDC1, DEPDC1B, DEPDC4, DEPDC5, DEPDC7, DEPP1, DEPTOR, DERA, DERL1, DERL2, DERPC, DESI1, DESI2, DET1, DEXI,
DFFA, DFFB, DGAT1, DGCR2, DGCR6L, DGCR8, DGKA, DGKD, DGKE, DGKG, DGKQ, DGKZ, DGLUCY, DGUOK, DHCR24, DHCR7, DHDDS, DHDH, DHFR, DHFR2, DHODH, DHPS, DHRS1, DHRS12, DHRS13,
DHRS3, DHRS4, DHRS7, DHRS7B, DHRS9, DHTKD1, DHX15, DHX16, DHX29, DHX30, DHX32, DHX33, DHX34, DHX35, DHX36, DHX37, DHX38, DHX40, DHX57, DHX58, DHX8, DHX9, DIABLO, DIAPH1, DIAPH2,
DIAPH3, DICER1, DIDO1, DIMT1, DIO1, DIO2, DIP2A, DIP2B, DIP2C, DIPK1A, DIPK1B, DIPK1C, DIPK2A, DIPK2B, DIRAS1, DIRAS2, DIS3, DIS3L, DIS3L2, DISC1, DISP2, DISP3, DIXDC1, DKC1, DKFZp434P228,
DKK2, DKK3, DKK4, DKKL1, DLAT, DLC1, DLD, DLEC1, DLEU1, DLG1, DLG2, DLG3, DLG4, DLG5, DLGAP1, DLGAP2, DLGAP3, DLGAP4, DLGAP5, DLL3, DLL4, DLST, DLX1, DLX2, DLX3,
DLX4, DLX5, DMAC2L, DMAP1, DMBT1, DMC1, DMD, DMGDH, DMKN, DMPK, DMRT2, DMRT3, DMRTC2, DMTF1, DMTN, DMWD, DMXL1, DMXL2, DNA2, DNAAF1, DNAAF10, DNAAF11, DNAAF2, DNAAF3, DNAAF5,
DNAAF6, DNAAF8, DNAAF9, DNAH1, DNAH12, DNAH14, DNAH17, DNAH2, DNAH3, DNAH5, DNAH6, DNAH7, DNAH8, DNAI1, DNAI2, DNAI3, DNAI4, DNAI7, DNAJA1, DNAJA2, DNAJA3, DNAJA4, DNAJB1, DNAJB11, DNAJB12,
DNAJB13, DNAJB14, DNAJB2, DNAJB4, DNAJB5, DNAJB6, DNAJB8, DNAJB9, DNAJC1, DNAJC10, DNAJC11, DNAJC12, DNAJC13, DNAJC14, DNAJC16, DNAJC17, DNAJC19, DNAJC2, DNAJC21, DNAJC24, DNAJC25, DNAJC25-GNG10, DNAJC27, DNAJC3, DNAJC30,
DNAJC4, DNAJC5, DNAJC5B, DNAJC6, DNAJC7, DNAJC8, DNAL1, DNAL4, DNALI1, DNASE1, DNASE1L1, DNASE1L3, DNASE2, DND1, DNER, DNHD1, DNLZ, DNM1, DNM1L, DNM2, DNMBP, DNMT1, DNMT3A, DNMT3B, DNPEP,
DNPH1, DNTTIP1, DNTTIP2, DOC2A, DOCK1, DOCK10, DOCK11, DOCK2, DOCK3, DOCK4, DOCK5, DOCK6, DOCK7, DOCK8, DOCK8-AS1, DOCK9, DOHH, DOK1, DOK2, DOK3, DOK4, DOK5, DOK6, DOK7, DOLK,
DOLPP1, DONSON, DOP1A, DOP1B, DORIP1, DOT1L, DPAGT1, DPCD, DPEP2NB, DPF1, DPF2, DPF3, DPH1, DPH2, DPH3, DPH5, DPH6, DPH7, DPM1, DPM2, DPM3, DPP10, DPP3, DPP4, DPP6,
DPP7, DPP8, DPP9, DPY19L1, DPY19L2, DPY19L3, DPY19L4, DPY30, DPYS, DPYSL2, DPYSL3, DPYSL4, DPYSL5, DR1, DRAM1, DRAM2, DRAP1, DRAXIN, DRC1, DRC10, DRC12, DRC3, DRC4, DRC5, DRC7,
DRC8, DRC9, DRD1, DRG1, DRG2, DRGX, DROSHA, DSC2, DSCAM, DSCAML1, DSCC1, DSCR4, DSCR8, DSE, DSG2, DSN1, DSP, DST, DSTN, DSTYK, DTD1, DTD2, DTL, DTNA, DTNB,
DTNBP1, DTWD1, DTWD2, DTX3, DTX3L, DTYMK, DUOX2, DUOXA1, DUOXA2, DUS1L, DUS2, DUS3L, DUSP1, DUSP10, DUSP11, DUSP12, DUSP14, DUSP15, DUSP16, DUSP18, DUSP19, DUSP2, DUSP22, DUSP23, DUSP26,
DUSP28, DUSP29, DUSP3, DUSP4, DUSP5, DUSP6, DUSP7, DUSP8, DUT, DUXB, DVL1, DVL2, DVL3, DXO, DYDC1, DYDC2, DYM, DYNC1H1, DYNC1I1, DYNC1I2, DYNC1LI1, DYNC1LI2, DYNC2H1, DYNC2I1, DYNC2I2,
DYNC2LI1, DYNLL1, DYNLL2, DYNLRB1, DYNLRB2, DYNLT1, DYNLT2B, DYNLT3, DYNLT4, DYNLT5, DYRK1A, DYRK1B, DYRK2, DYRK3, DYRK4, DYSF, DZANK1, DZIP1L, DZIP3, E2F1, E2F2, E2F3, E2F4, E2F5, E2F6,
E2F7, E4F1, EAF1, EAF2, EAPP, EARS2, EBAG9, EBF1, EBF2, EBF4, EBI3, EBLN1, EBNA1BP2, EBPL, ECD, ECE1, ECE2, ECH1, ECHDC1, ECHDC2, ECHDC3, ECHS1, ECI1, ECI2, ECM1,
ECM2, ECPAS, ECRG4, ECSIT, ECT2, ECT2L, EDA, EDA2R, EDAR, EDC3, EDC4, EDDM13, EDDM3A, EDEM1, EDEM2, EDEM3, EDF1, EDIL3, EDN1, EDN2, EDNRB, EDRF1, EEA1, EED, EEF1A1,
EEF1A2, EEF1AKMT1, EEF1AKMT2, EEF1AKMT3, EEF1AKMT4, EEF1AKMT4-ECE2, EEF1B2, EEF1E1, EEF1E1-BLOC1S5, EEF1G, EEF2, EEF2K, EEF2KMT, EEFSEC, EEIG1, EEIG2, EEPD1, EFCAB10, EFCAB11, EFCAB12, EFCAB13, EFCAB14, EFCAB3, EFCAB5, EFCAB6,
EFCAB7, EFCC1, EFEMP1, EFEMP2, EFHB, EFHC1, EFHC2, EFHD1, EFHD2, EFL1, EFNA1, EFNA3, EFNA4, EFNA5, EFNB1, EFNB2, EFNB3, EFR3A, EFR3B, EFS, EFTUD2, EGF, EGFL7, EGFR, EGLN1,
EGLN2, EGLN3, EGR1, EGR2, EGR3, EGR4, EHBP1, EHBP1L1, EHD1, EHD2, EHD3, EHD4, EHF, EHHADH, EHMT1, EHMT2, EI24, EID1, EID2, EID2B, EIF1, EIF1AD, EIF1AX, EIF1B, EIF2A,
EIF2AK1, EIF2AK2, EIF2AK3, EIF2AK4, EIF2B1, EIF2B2, EIF2B3, EIF2B4, EIF2B5, EIF2D, EIF2S1, EIF2S2, EIF2S3, EIF3A, EIF3B, EIF3D, EIF3E, EIF3G, EIF3H, EIF3J, EIF3K, EIF3L, EIF3M, EIF4A1, EIF4A2,
EIF4A3, EIF4B, EIF4E, EIF4E1B, EIF4E2, EIF4EBP1, EIF4EBP2, EIF4EBP3, EIF4ENIF1, EIF4G1, EIF4G2, EIF4G3, EIF4H, EIF5, EIF5A, EIF5A2, EIF5B, EIF6, EIPR1, ELAC1, ELAC2, ELAPOR1, ELAPOR2, ELAVL1, ELAVL2,
ELAVL3, ELF1, ELF2, ELF3, ELF4, ELF5, ELFN1, ELFN2, ELK1, ELK3, ELK4, ELL, ELL2, ELL3, ELMO1, ELMO2, ELMO3, ELMOD1, ELMOD2, ELMOD3, ELN, ELOA2, ELOB, ELOC, ELOF1,
ELOVL1, ELOVL2, ELOVL3, ELOVL4, ELOVL6, ELOVL7, ELP1, ELP2, ELP3, ELP4, ELP5, ELP6, EMC1, EMC10, EMC2, EMC3, EMC4, EMC6, EMC7, EMC8, EMC9, EMCN, EMD, EME1, EME2,
EMG1, EMID1, EMILIN1, EMILIN2, EML1, EML2, EML3, EML4, EML5, EML6, EMP1, EMP2, EMP3, EMSY, EMX1, EN1, EN2, ENAH, ENC1, ENDOD1, ENDOG, ENDOV, ENG, ENGASE, ENHO,
ENKD1, ENKUR, ENO1, ENO2, ENO3, ENO4, ENOPH1, ENOSF1, ENOX1, ENOX2, ENPP1, ENPP2, ENPP3, ENPP4, ENPP5, ENSA, ENTPD1, ENTPD2, ENTPD3, ENTPD4, ENTPD5, ENTPD6, ENTPD7, ENTPD8, ENTR1,
ENTREP1, ENY2, EOGT, EOLA1, EOLA2, EP300, EP400, EP400P1, EPAS1, EPB41, EPB41L1, EPB41L2, EPB41L3, EPB41L4A, EPB41L4B, EPB41L5, EPB42, EPC1, EPC2, EPCAM, EPDR1, EPG5, EPGN, EPHA1, EPHA10,
EPHA2, EPHA3, EPHA4, EPHA6, EPHA8, EPHB1, EPHB2, EPHB3, EPHB4, EPHB6, EPHX1, EPM2A, EPM2AIP1, EPN1, EPO, EPPIN, EPPK1, EPRS1, EPS15, EPS15L1, EPS8, EPS8L1, EPS8L2, EPSTI1, EPX,
EQTN, ERAL1, ERAP1, ERAP2, ERBB2, ERBB3, ERBB4, ERBIN, ERC1, ERC2, ERCC1, ERCC2, ERCC3, ERCC4, ERCC6, ERCC6L, ERCC6L2, ERCC8, EREG, ERF, ERFE, ERFL, ERG28, ERGIC1, ERGIC2,
ERGIC3, ERH, ERI1, ERI2, ERI3, ERICH5, ERICH6, ERICH6B, ERLEC1, ERLIN1, ERLIN2, ERLN, ERMAP, ERMN, ERMP1, ERN1, ERO1A, ERO1B, ERP27, ERP29, ERP44, ERRFI1, ERV3-1, ERVK3-1, ERVMER34-1,
ERVV-1, ERVV-2, ERVW-1, ESAM, ESCO1, ESCO2, ESD, ESF1, ESM1, ESPL1, ESPN, ESPNL, ESR1, ESR2, ESRP1, ESRP2, ESRRA, ESRRG, ESS2, ESYT1, ESYT2, ESYT3, ETAA1, ETF1, ETFA,
ETFB, ETFBKMT, ETFDH, ETFRF1, ETHE1, ETNK1, ETNK2, ETNPPL, ETS1, ETS2, ETV1, ETV2, ETV3, ETV4, ETV5, ETV6, ETV7, EVA1C, EVC, EVC2, EVI2A, EVI5L, EVL, EVPL, EVPLL,
EWSR1, EXD1, EXD2, EXD3, EXO1, EXO5, EXOC1, EXOC2, EXOC3, EXOC3L1, EXOC3L2, EXOC3L4, EXOC4, EXOC5, EXOC6, EXOC6B, EXOC7, EXOC8, EXOSC1, EXOSC10, EXOSC2, EXOSC3, EXOSC4, EXOSC5, EXOSC6,
EXOSC7, EXOSC9, EXPH5, EXT1, EXT2, EXTL1, EXTL2, EYA1, EYA3, EYA4, EYS, EZH1, EZH2, EZR, F10, F11R, F12, F13B, F2, F2R, F2RL1, F2RL2, F2RL3, F3, F5,
F7, F8, F9, FA2H, FAABTP, FAAH, FAAH2, FAAP20, FAAP24, FABP1, FABP12, FABP3, FABP6, FABP9, FADD, FADS1, FADS2, FADS3, FADS6, FAF1, FAF2, FAH, FAHD1, FAHD2A, FAIM,
FAM107B, FAM110A, FAM110B, FAM110C, FAM111A, FAM111B, FAM114A1, FAM114A2, FAM117A, FAM117B, FAM120A, FAM120AOS, FAM120C, FAM124A, FAM124B, FAM131A, FAM131C, FAM133A, FAM133B, FAM135B, FAM13A, FAM13B, FAM13C, FAM149B1, FAM151A,
FAM151B, FAM156A, FAM161A, FAM161B, FAM162A, FAM162B, FAM163A, FAM167A, FAM168A, FAM168B, FAM170A, FAM170B, FAM171A1, FAM171A2, FAM171B, FAM174A, FAM174B, FAM174C, FAM177A1, FAM177B, FAM178B, FAM180A, FAM180B, FAM184A, FAM184B,
FAM185A, FAM186B, FAM187A, FAM193A, FAM193B, FAM194C, FAM199X, FAM204A, FAM209A, FAM209B, FAM20A, FAM20B, FAM216A, FAM217B, FAM218A, FAM219A, FAM219B, FAM220A, FAM221A, FAM221B, FAM222A, FAM222B, FAM227A, FAM227B, FAM228B,
FAM229B, FAM234A, FAM234B, FAM237A, FAM240B, FAM241A, FAM241B, FAM24B, FAM32A, FAM3A, FAM3C, FAM3D, FAM43A, FAM47E, FAM50A, FAM50B, FAM53A, FAM53B, FAM53C, FAM76A, FAM76B, FAM78A, FAM78B, FAM81A, FAM86C1P,
FAM89B, FAM8A1, FAM91A1, FAN1, FANCA, FANCB, FANCC, FANCD2, FANCD2OS, FANCE, FANCF, FANCG, FANCI, FANCL, FANCM, FANK1, FAP, FAR1, FAR2, FARP1, FARP2, FARS2, FARSA, FARSB, FAS,
FASN, FASTK, FASTKD1, FASTKD2, FASTKD3, FASTKD4, FASTKD5, FAT1, FAT2, FAT3, FAT4, FATE1, FAXC, FAXDC2, FBF1, FBH1, FBL, FBLIM1, FBLL1, FBLN1, FBLN2, FBLN7, FBP1, FBP2, FBRS,
FBRSL1, FBXL12, FBXL13, FBXL14, FBXL15, FBXL16, FBXL17, FBXL18, FBXL19, FBXL2, FBXL22, FBXL3, FBXL4, FBXL5, FBXL7, FBXL8, FBXL9P, FBXO10, FBXO11, FBXO15, FBXO16, FBXO17, FBXO21, FBXO22, FBXO24,
FBXO25, FBXO27, FBXO28, FBXO3, FBXO30, FBXO31, FBXO32, FBXO33, FBXO34, FBXO36, FBXO38, FBXO4, FBXO40, FBXO41, FBXO42, FBXO43, FBXO44, FBXO45, FBXO46, FBXO47, FBXO48, FBXO5, FBXO6, FBXO7, FBXO9,
FBXW11, FBXW12, FBXW2, FBXW4, FBXW5, FBXW7, FBXW8, FBXW9, FCER1A, FCER1G, FCF1, FCGR2A, FCGRT, FCHO1, FCHO2, FCHSD1, FCHSD2, FCMR, FCN1, FCN3, FCRL3, FCRL4, FCRL5, FCRL6, FCRLA,
FCRLB, FCSK, FDPS, FDX1, FDX2, FDXR, FECH, FEM1A, FEM1B, FEM1C, FEN1, FER, FER1L5, FERD3L, FERMT1, FERMT2, FERMT3, FERRY3, FEV, FEZ1, FEZ2, FEZF2, FFAR4, FGD1, FGD2,
FGD3, FGD4, FGD6, FGF1, FGF11, FGF12, FGF14, FGF18, FGF19, FGF20, FGF21, FGF22, FGF23, FGF3, FGF5, FGF6, FGF7, FGF9, FGFBP1, FGFBP2, FGFR1, FGFR1OP2, FGFR2, FGFR3, FGFR4,
FGFRL1, FGGY, FGL1, FGL2, FH, FHAD1, FHDC1, FHIP1A, FHIP1B, FHIP2A, FHIP2B, FHIT, FHL1, FHL2, FHL3, FHL5, FHOD1, FHOD3, FIBCD1, FIBIN, FIBP, FICD, FIG4, FIGLA, FIGN,
FIGNL1, FILIP1, FILIP1L, FIMP1, FIP1L1, FIRRM, FIS1, FITM1, FITM2, FJX1, FKBP10, FKBP14, FKBP15, FKBP1A, FKBP1B, FKBP2, FKBP3, FKBP4, FKBP5, FKBP7, FKBP8, FKBP9, FKBPL, FKTN, FLACC1,
FLAD1, FLCN, FLG, FLG2, FLI1, FLII, FLNB, FLNC, FLOT2, FLRT1, FLRT2, FLRT3, FLT1, FLT3, FLT3LG, FLT4, FLVCR1, FLVCR2, FLYWCH1, FLYWCH2, FMC1, FMN1, FMNL1, FMNL2, FMNL3,
FMO1, FMO4, FMO5, FMR1, FMR1NB, FN1, FN3K, FN3KRP, FNBP1, FNBP1L, FNBP4, FNDC11, FNDC3A, FNDC3B, FNDC4, FNDC5, FNDC8, FNDC9, FNIP1, FNIP2, FNTA, FNTB, FOLH1, FOLR1, FOLR2,
FOLR3, FOS, FOSB, FOSL1, FOSL2, FOXA1, FOXA2, FOXA3, FOXB1, FOXC1, FOXD1, FOXD3, FOXF1, FOXG1, FOXH1, FOXI1, FOXJ1, FOXJ2, FOXJ3, FOXK1, FOXK2, FOXL1, FOXL2, FOXM1, FOXN2,
FOXN3, FOXN4, FOXO1, FOXO3, FOXO4, FOXO6, FOXP1, FOXP2, FOXP4, FOXQ1, FOXR1, FOXR2, FOXRED1, FOXRED2, FOXS1, FPGS, FPGT, FPR1, FPR2, FPR3, FRA10AC1, FRAT1, FRAT2, FREM2, FRK,
FRMD1, FRMD3, FRMD4A, FRMD5, FRMD6, FRMD7, FRMD8, FRMPD1, FRMPD2, FRMPD3, FRMPD4, FRRS1, FRS2, FRS3, FRY, FRYL, FRZB, FSAF1, FSBP, FSCN1, FSCN2, FSD1L, FSD2, FSHB, FSHR,
FSIP1, FSIP2, FST, FSTL3, FSTL4, FSTL5, FTCD, FTCDNL1, FTH1, FTHL17, FTL, FTO, FTSJ1, FTSJ3, FUBP1, FUBP3, FUCA1, FUCA2, FUNDC1, FUNDC2, FURIN, FUS, FUT1, FUT2, FUT3,
FUT4, FUT6, FUT7, FUT8, FUZ, FXN, FXR1, FXR2, FXYD1, FXYD2, FXYD3, FXYD5, FXYD6, FXYD7, FYB1, FYB2, FYCO1, FYN, FYRD1, FYTTD1, FZD1, FZD2, FZD3, FZD4, FZD5,
FZD6, FZD7, FZD8, FZD9, FZR1, G0S2, G2E3, G3BP1, G3BP2, G6PC1, G6PC3, G6PD, GAA, GAB1, GAB3, GAB4, GABARAP, GABARAPL1, GABARAPL2, GABBR1, GABBR2, GABPB1, GABPB2, GABRA1, GABRA2,
GABRA4, GABRA6, GABRE, GABRG1, GABRG3, GABRQ, GABRR1, GABRR2, GAD1, GAD2, GADD45A, GADD45B, GADD45G, GADD45GIP1, GADL1, GAK, GAL3ST1, GAL3ST3, GAL3ST4, GALC, GALE, GALK1, GALK2, GALM, GALNS,
GALNT1, GALNT10, GALNT11, GALNT12, GALNT14, GALNT15, GALNT16, GALNT17, GALNT18, GALNT2, GALNT3, GALNT4, GALNT5, GALNT6, GALNT7, GALNT8, GALNT9, GALR2, GALT, GAMT, GAN, GANAB, GANC, GAPDH, GAPDHS,
GAPVD1, GAR1, GAREM1, GAREM2, GARIN1B, GARIN2, GARIN3, GARIN5A, GARIN6, GARNL3, GARS1, GART, GAS2, GAS2L1, GAS2L3, GAS6, GAS7, GASK1A, GATA1, GATA2, GATA3, GATA5, GATA6, GATAD1, GATAD2A,
GATAD2B, GATB, GATC, GATD1, GATD3B, GATM, GBA1, GBA2, GBE1, GBF1, GBP1, GBP2, GBP3, GBP7, GBX2, GCA, GCAT, GCC1, GCC2, GCDH, GCFC2, GCH1, GCHFR, GCK, GCKR,
GCLC, GCLM, GCM1, GCN1, GCNT1, GCNT3, GCSH, GDA, GDAP1, GDAP2, GDE1, GDF1, GDF11, GDF15, GDF5, GDF9, GDI1, GDI2, GDNF, GDPD1, GDPD5, GDPGP1, GEM, GEMIN2, GEMIN4,
GEMIN5, GEMIN6, GEMIN7, GEMIN8, GEN1, GET1, GET3, GET4, GFAP, GFER, GFI1, GFI1B, GFM1, GFM2, GFOD1, GFOD2, GFPT1, GFPT2, GFRA1, GFRA3, GFRAL, GFUS, GFY, GGA1, GGA2,
GGA3, GGACT, GGCT, GGCX, GGH, GGN, GGNBP2, GGPS1, GGT6, GGT7, GH2, GHDC, GHITM, GHR, GHRHR, GHSR, GID4, GID8, GIGYF1, GIGYF2, GIMAP4, GIMAP6, GIMAP8, GIMD1, GIN1,
GINM1, GINS1, GINS2, GINS3, GINS4, GIP, GIPC1, GIPC2, GIPR, GIT1, GIT2, GJA1, GJA10, GJA3, GJA4, GJA5, GJB1, GJB5, GJB7, GJC3, GJE1, GK, GK2, GK5, GKAP1,
GLA, GLB1, GLB1L, GLB1L2, GLB1L3, GLCCI1, GLCE, GLDC, GLDN, GLE1, GLG1, GLI1, GLI2, GLI3, GLI4, GLIPR1, GLIPR1L1, GLIPR1L2, GLIPR2, GLIS1, GLIS2, GLIS3, GLMN, GLMP, GLO1,
GLOD4, GLOD5, GLRA1, GLRA3, GLRB, GLRX, GLRX2, GLRX3, GLRX5, GLS, GLS2, GLT8D1, GLT8D2, GLTP, GLUD1, GLYAT, GLYATL1, GLYATL2, GLYATL3, GLYR1, GMCL1, GMDS, GMEB1, GMEB2, GMFB,
GMFG, GMIP, GMNC, GMNN, GMPPA, GMPPB, GMPR, GMPR2, GMPS, GNA11, GNA12, GNA13, GNA14, GNAI1, GNAI2, GNAI3, GNAL, GNAO1, GNAQ, GNAS, GNAT1, GNAT2, GNAZ, GNB1, GNB1L,
GNB2, GNB3, GNB4, GNB5, GNE, GNG10, GNG11, GNG12, GNG13, GNG3, GNG5, GNG7, GNG8, GNGT2, GNL1, GNL2, GNL3, GNL3L, GNLY, GNMT, GNPAT, GNPDA1, GNPDA2, GNPNAT1, GNPTAB,
GNPTG, GNRH2, GNRHR, GNS, GOLGA1, GOLGA2, GOLGA3, GOLGA4, GOLGA5, GOLGA6L2, GOLGA6L7, GOLGA7, GOLGA7B, GOLGA8A, GOLGA8B, GOLGB1, GOLIM4, GOLM1, GOLM2, GOLPH3, GOLPH3L, GOLT1A, GOLT1B, GON4L, GOPC,
GORAB, GORASP1, GORASP2, GOSR1, GOSR2, GOT1, GOT2, GP1BA, GP2, GP6, GP9, GPA33, GPAA1, GPALPP1, GPAM, GPANK1, GPAT3, GPAT4, GPATCH1, GPATCH11, GPATCH2, GPATCH2L, GPATCH3, GPATCH4, GPATCH8,
GPBP1, GPBP1L1, GPC1, GPC2, GPC4, GPC5, GPC6, GPCPD1, GPD1, GPD2, GPHA2, GPHB5, GPHN, GPI, GPKOW, GPLD1, GPM6B, GPN1, GPN2, GPN3, GPNMB, GPR101, GPR107, GPR108, GPR12,
GPR132, GPR135, GPR137, GPR137B, GPR137C, GPR139, GPR141, GPR143, GPR146, GPR148, GPR149, GPR15, GPR153, GPR155, GPR156, GPR157, GPR158, GPR15LG, GPR160, GPR162, GPR173, GPR176, GPR180, GPR183, GPR19,
GPR21, GPR27, GPR3, GPR33, GPR35, GPR37, GPR37L1, GPR39, GPR4, GPR45, GPR52, GPR55, GPR63, GPR68, GPR75, GPR78, GPR83, GPR87, GPRASP1, GPRASP3, GPRC5A, GPRC5B, GPRC5C, GPRC6A, GPRIN1,
GPRIN2, GPS2, GPSM1, GPSM2, GPSM3, GPT, GPT2, GPX1, GPX2, GPX3, GPX4, GPX8, GRAMD1A, GRAMD1B, GRAMD1C, GRAMD2A, GRAMD2B, GRAMD4, GRAP2, GRB10, GRB14, GRB2, GRB7, GREB1, GREB1L,
GREM2, GREP1, GRHL1, GRHL2, GRHL3, GRHPR, GRIA1, GRIA4, GRID1, GRID2IP, GRIFIN, GRIK2, GRIK3, GRIK4, GRIK5, GRIN2A, GRIN2B, GRIN2D, GRIN3A, GRIN3B, GRINA, GRIP1, GRIP2, GRIPAP1, GRK2,
GRK3, GRK4, GRK5, GRK6, GRK7, GRM1, GRM2, GRM3, GRM4, GRM7, GRM8, GRN, GRP, GRPEL1, GRPEL2, GRPR, GRSF1, GRTP1, GRWD1, GRXCR1, GRXCR2, GSAP, GSC, GSDMA, GSDMB,
GSDMC, GSDMD, GSE1, GSG1L, GSK3A, GSK3B, GSKIP, GSN, GSPT1, GSR, GSS, GSTA4, GSTA5, GSTCD, GSTM2, GSTM3, GSTM4, GSTO1, GSTO2, GSTP1, GSTZ1, GSX1, GSX2, GTF2A1, GTF2A1L,
GTF2A2, GTF2B, GTF2E1, GTF2E2, GTF2F1, GTF2F2, GTF2H1, GTF2H3, GTF2H4, GTF2H5, GTF2I, GTF2IRD1, GTF3A, GTF3C1, GTF3C2, GTF3C3, GTF3C4, GTF3C5, GTF3C6, GTPBP1, GTPBP10, GTPBP2, GTPBP3, GTPBP4, GTPBP6,
GTPBP8, GTSE1, GTSF1, GTSF1L, GUCA1A, GUCA2A, GUCA2B, GUCD1, GUCY1A1, GUCY1A2, GUCY2D, GUCY2F, GUF1, GUK1, GULP1, GUSB, GVQW3, GXYLT1, GXYLT2, GYG1, GYG2, GYPA, GYPB, GYPE, GYS1,
GZF1, GZMH, GZMK, H1-0, H1-10, H1-2, H1-3, H1-4, H1-5, H2AC11, H2AC12, H2AC18, H2AC20, H2AC21, H2AC25, H2AC4, H2AC6, H2AC7, H2AX, H2AZ1, H2AZ2, H2BC1, H2BC11, H2BC12, H2BC13,
H2BC14, H2BC15, H2BC17, H2BC18, H2BC21, H2BC26, H2BC3, H2BC4, H2BC5, H2BC9, H3-3A, H3-4, H3C1, H4C1, H6PD, HABP2, HABP4, HACD1, HACD2, HACD3, HACD4, HACE1, HACL1, HACL2, HADH,
HADHA, HADHB, HAGH, HAGHL, HAL, HAMP, HAO1, HAO2, HAP1, HAPLN1, HAPLN3, HAPLN4, HAPSTR1, HARBI1, HARS1, HARS2, HAS1, HAS3, HASPIN, HAT1, HAUS1, HAUS2, HAUS3, HAUS4, HAUS5,
HAUS6, HAUS8, HAVCR1, HAVCR2, HAX1, HBA1, HBB, HBD, HBEGF, HBP1, HBQ1, HBS1L, HCAR1, HCCS, HCFC1, HCFC1R1, HCFC2, HCN1, HCN2, HCST, HDAC1, HDAC10, HDAC11, HDAC2, HDAC3,
HDAC4, HDAC5, HDAC6, HDAC7, HDAC8, HDAC9, HDC, HDDC2, HDDC3, HDGF, HDGFL2, HDGFL3, HDHD2, HDHD3, HDHD5, HDIP1, HDLBP, HEATR1, HEATR3, HEATR5A, HEATR5B, HEATR6, HEBP1, HEBP2, HECA,
HECTD1, HECTD2, HECTD3, HECTD4, HECW2, HEG1, HELB, HELLS, HELQ, HELT, HELZ, HELZ2, HEMGN, HEMK1, HEMK2, HEPH, HEPHL1, HEPN1, HERC1, HERC3, HERC4, HERC5, HERPUD1, HERPUD2, HES1,
HES2, HES4, HES6, HES7, HESX1, HEXA, HEXD, HEXIM1, HEXIM2, HEY1, HEYL, HGD, HGF, HGFAC, HGH1, HGS, HGSNAT, HHAT, HHATL, HHEX, HHIPL1, HHIPL2, HIBADH, HIBCH, HID1,
HIF1A, HIGD1A, HIGD1B, HIGD2A, HIGD2B, HIKESHI, HILPDA, HINFP, HINT1, HINT2, HINT3, HIP1, HIP1R, HIPK1, HIPK2, HIPK3, HIRA, HIRIP3, HIVEP1, HIVEP2, HIVEP3, HJURP, HJV, HK1, HK2,
HKDC1, HLA-A, HLA-B, HLA-DMA, HLA-DQA1, HLCS, HLF, HLTF, HM13, HMBOX1, HMBS, HMCES, HMCN1, HMCN2, HMG20A, HMG20B, HMGA1, HMGA2, HMGB1, HMGB2, HMGCL, HMGCLL1, HMGCR, HMGCS1, HMGCS2,
HMGN1, HMGN2, HMGN3, HMGN4, HMGN5, HMGXB3, HMGXB4, HMHB1, HMMR, HMOX1, HMOX2, HMSD, HMX1, HNF4G, HNMT, HNRNPA0, HNRNPA1, HNRNPA1L3, HNRNPA2B1, HNRNPA3, HNRNPAB, HNRNPC, HNRNPD, HNRNPDL, HNRNPF,
HNRNPH1, HNRNPH2, HNRNPH3, HNRNPK, HNRNPL, HNRNPLL, HNRNPM, HNRNPR, HNRNPU, HNRNPUL1, HNRNPUL2, HNRNPUL2-BSCL2, HOATZ, HOGA1, HOMER1, HOMER2, HOMER3, HOMEZ, HOOK1, HOOK2, HOOK3, HOPX, HOXA1, HOXA13, HOXA2,
HOXA3, HOXA4, HOXA5, HOXA6, HOXA9, HOXB2, HOXB3, HOXB5, HOXB8, HOXB9, HOXC10, HOXC12, HOXC13, HOXC4, HOXC5, HOXC6, HOXC8, HOXD1, HOXD10, HOXD11, HOXD12, HOXD3, HOXD8, HP1BP3, HPCA,
HPCAL1, HPF1, HPGD, HPGDS, HPN, HPRT1, HPS1, HPS3, HPS4, HPS5, HPS6, HPSE, HPX, HRAS, HRC, HRCT1, HRH1, HRH2, HRH3, HRNR, HROB, HS1BP3, HS2ST1, HS3ST1, HS3ST3A1,
HS3ST3B1, HS6ST1, HS6ST2, HS6ST3, HSBP1, HSBP1L1, HSCB, HSD11B1L, HSD11B2, HSD17B10, HSD17B11, HSD17B12, HSD17B13, HSD17B14, HSD17B2, HSD17B3, HSD17B4, HSD17B6, HSD3B7, HSDL1, HSDL2, HSF1, HSF2, HSF2BP, HSH2D,
HSP90AA1, HSP90AB1, HSP90B1, HSPA12A, HSPA12B, HSPA13, HSPA14, HSPA4, HSPA4L, HSPA5, HSPA6, HSPA8, HSPA9, HSPB1, HSPB2, HSPB2-C11orf52, HSPB3, HSPB6, HSPB8, HSPB9, HSPBAP1, HSPBP1, HSPD1, HSPE1, HSPE1-MOB4,
HSPG2, HSPH1, HTATIP2, HTATSF1, HTD2, HTR1A, HTR1D, HTR1E, HTR2A, HTR2C, HTR3B, HTR3D, HTR4, HTR5A, HTR6, HTR7, HTRA1, HTRA2, HTRA3, HTT, HUNK, HUS1, HUWE1, HVCN1, HYAL2,
HYAL3, HYCC1, HYCC2, HYDIN, HYI, HYKK, HYLS1, HYOU1, HYPK, IAH1, IAPP, IARS1, IARS2, IBA57, IBTK, ICA1, ICA1L, ICAM1, ICAM4, ICAM5, ICE1, ICE2, ICMT, ID1, ID2,
ID3, ID4, IDE, IDH1, IDH2, IDH3A, IDH3B, IDH3G, IDI1, IDI2, IDNK, IDO1, IDS, IDUA, IER2, IER3, IER3IP1, IER5, IER5L, IFFO2, IFI16, IFI27, IFI27L1, IFI30, IFI35,
IFI44, IFI44L, IFI6, IFIH1, IFIT1, IFIT2, IFITM10, IFITM2, IFITM3, IFITM5, IFNA1, IFNA21, IFNA6, IFNA8, IFNAR1, IFNAR2, IFNB1, IFNE, IFNG, IFNGR1, IFNGR2, IFNK, IFRD1, IFRD2, IFT122,
IFT140, IFT172, IFT20, IFT22, IFT25, IFT27, IFT38, IFT43, IFT46, IFT52, IFT54, IFT56, IFT57, IFT70A, IFT70B, IFT74, IFT80, IFT81, IFT88, IFTAP, IGBP1, IGDCC3, IGDCC4, IGF1, IGF1R,
IGF2, IGF2BP1, IGF2BP2, IGF2BP3, IGF2R, IGFBP3, IGFBP4, IGFBP5, IGFBP6, IGFBP7, IGFBPL1, IGFL1, IGFL2, IGFL4, IGFLR1, IGFN1, IGHMBP2, IGHV3-23, IGHV3-48, IGHV3-7, IGHV3OR15-7, IGHV4-28, IGHV7-81, IGKC, IGKV1-5,
IGKV1-6, IGKV1D-43, IGKV2D-40, IGLJ1, IGLJ4, IGLJ6, IGLL1, IGLV1-47, IGLV2-11, IGLV2-23, IGLV2-33, IGLV2-8, IGLV3-12, IGLV3-21, IGLV3-27, IGLV3-9, IGLV4-69, IGLV5-48, IGLV6-57, IGLV8-61, IGLV9-49, IGSF1, IGSF10, IGSF21, IGSF22,
IGSF23, IGSF3, IGSF8, IGSF9, IGSF9B, IHO1, IK, IKBIP, IKBKB, IKBKE, IKBKG, IKZF1, IKZF2, IKZF3, IKZF4, IKZF5, IL10RA, IL10RB, IL11, IL12A, IL12B, IL12RB1, IL13RA1, IL15, IL15RA,
IL16, IL17A, IL17B, IL17C, IL17RA, IL17RB, IL17RC, IL17RD, IL17RE, IL17REL, IL18, IL18BP, IL1A, IL1R1, IL1R2, IL1RAP, IL1RAPL1, IL1RAPL2, IL1RN, IL2, IL20, IL20RA, IL20RB, IL21R, IL22RA1,
IL23A, IL23R, IL24, IL27, IL27RA, IL2RA, IL2RB, IL3, IL32, IL33R, IL34, IL36G, IL36R, IL38, IL40, IL4I1, IL4R, IL5, IL5RA, IL6R, IL6ST, IL7, IL7R, IL9, IL9R,
ILDR1, ILDR2, ILF2, ILF3, ILK, ILKAP, ILRUN, IMMP1L, IMMP2L, IMMT, IMP4, IMPA1, IMPA2, IMPACT, IMPDH1, IMPDH2, INAFM1, INAFM2, INAVA, INCA1, INCENP, INF2, ING1, ING2, ING3,
ING4, ING5, INHA, INHBB, INHBE, INIP, INKA1, INKA2, INMT-MINDY4, INO80, INO80B, INO80B-WBP1, INO80C, INO80D, INO80E, INPP4A, INPP4B, INPP5A, INPP5B, INPP5D, INPP5E, INPP5F, INPP5J, INPP5K, INPPL1,
INSC, INSIG1, INSIG2, INSL4, INSL6, INSM2, INSR, INSRR, INSYN2A, INSYN2B, INTS1, INTS10, INTS11, INTS12, INTS13, INTS14, INTS15, INTS2, INTS3, INTS4, INTS5, INTS6, INTS6L, INTS7, INTS8,
INTS9, INTU, INVS, IP6K1, IPCEF1, IPMK, IPO11, IPO13, IPO4, IPO7, IPO8, IPO9, IPPK, IQANK1, IQCB1, IQCC, IQCE, IQCH, IQCK, IQCM, IQCN, IQGAP1, IQGAP2, IQGAP3, IQSEC1,
IQSEC2, IQSEC3, IQUB, IRAG2, IRAK1, IRAK1BP1, IRAK2, IRAK4, IREB2, IRF1, IRF2, IRF2BP1, IRF2BP2, IRF2BPL, IRF3, IRF4, IRF6, IRF8, IRF9, IRGQ, IRS1, IRS2, IRX2, IRX2-DT, IRX3,
IRX5, ISCA1, ISCA2, ISCU, ISG15, ISG20, ISG20L2, ISL1, ISL2, ISLR, ISLR2, ISM1, ISM2, ISOC1, ISOC2, IST1, ISY1, ISYNA1, ITCH, ITFG1, ITFG2, ITGA1, ITGA10, ITGA11, ITGA2,
ITGA2B, ITGA3, ITGA4, ITGA5, ITGA6, ITGA7, ITGA9, ITGAD, ITGAE, ITGAL, ITGAM, ITGAV, ITGB1, ITGB1BP1, ITGB1BP2, ITGB2, ITGB3, ITGB3BP, ITGB4, ITGB5, ITGB6, ITGB7, ITGB8, ITGBL1, ITIH3,
ITIH4, ITIH6, ITK, ITLN1, ITM2A, ITM2B, ITM2C, ITPA, ITPK1, ITPKA, ITPKB, ITPKC, ITPR1, ITPR2, ITPR3, ITPRID1, ITPRID2, ITPRIP, ITPRIPL2, ITSN1, ITSN2, IVD, IVL, IVNS1ABP, IWS1
